# SAOS-2

Organism: Homo sapiens
Source: Harmonizome dataset COSMIC Cell Line Gene CNV Profiles
Set type: cell line
Association: gene-cell line associations by copy number variation of gene across cell lines
Measurement: copy number variation by microarray

Human osteogenic sarcoma, established from the primary osteogenic sarcoma of an 11-year-old Caucasian woman in 1973. (BRENDA Tissue and Enzyme Source Ontology, BTO_0000971)

High copy number (532):
LINC00330 NRAD1 OR4F4 TSC22D1 FAM135A SMIM2-IT1 LACC1 CCDC122 SERP2 OGFRL1 TSC22D1-AS1 MIR30A B3GAT2 OR4F13P SDHAF4 LINC00472 MIR30C2 KBTBD6 SLC39A11 RIMS1 KBTBD7 ELF1 MTRF1 NAA16 EPSTI1
ENOX1 TPTE2P5 WBP4 SMAP1 TNFSF11 FAM216B MIR5006 DNAJC15 VWA8 OR7E37P DGKH SUGT1P3 RGCC OR4F6 LIMD2 STRADA DNAJA1P5 LOC729683 OLFM3 SOX9 OR4F15 CCDC47 KPNA2 ACE ZNHIT6
KCNH6 SCN4A TK1 MIR5047 GH1 LOC100129138 FTSJ3 MIR4423 MGAT5B SNORD104 IL40 TIMP2 BCL10 MFSD11 LINC00662 IFI44 TARS3 ICAM2 DDAH1 DNAH17 PGS1 FLJ45079 DNAH17-AS1 TEX2 TM2D3
TMEM235 CCN1 CD79B SOCS3 DCAF7 MAP3K3 TCAM1P TMC6 MIR4316 CSH2 PSMC5 IFI44L LOC100996291 LOC646626 SRSF2 BIRC5 SYNGR2 POLG2 ADGRL4 TNRC6C MIR636 C1orf52 DDX42 MILR1 SMARCD2
VAV3 ZNF326 LOC100507351 DNAI3 MIR3064 TACO1 AFMID METTL23 MCOLN3 CSHL1 TMC8 ABCD3 S1PR1 AGL CLCA3P LRRC39 C17orf58 UBE2O GLMN LRRC8B SYDE2 CLCA4 DDX5 QRICH2 GALR2
SPHK1 PRMT6 SEPTIN9 AMZ2P1 RNF157-AS1 BTBD8 RHBDF2 CLCA2 CLCA1 FOXJ1 MIR548AA1 MIR4315-1 PECAM1 MCOLN2 GFI1 LRRC8D RNPC3 SRP68 CYGB CACNG1 C1orf146 LRRC8C RNF157 ACTG1P4 ZACN
CACNG5 LMO4 NOL11 SASS6 GEMIN8P4 CEP95 SNORA38B NTNG1 EXOC7 RTCA BPTF MIR548D1 PRCD FRRS1 SH3GLB1 SLC35A3 GBP1P1 EPHX4 RPAP2 COL24A1 MIR548AP ODF2L AANAT RBMXL1 BRDT
CYTH1 GNA13 PALMD TRMT13 ABCA8 SEC14L1 SNORD1C SNORD1B SNORD1A GTF2B LRRC8C-DT USP36 MXRA7 MIR553 UBALD2 HS2ST1 F3 SLC71A1 PSMD12 ST6GALNAC2 JMJD6 ST6GALNAC1 CACNG4 GBP1 GBP6
PITPNC1 SELENOF SNHG16 GBP3 AMY2B LPAR3 PRPSAP1 KYAT3 ADGRL2 APOH PKN2 CTBS EVI5 GBP7 MIR634 TRIM65 TRIM47 GBP4 SMURF2 TTLL7 WBP2 LOC100129620 CDC7 SLC44A3 GBP5
KCNJ2-AS1 GBP2 FBF1 UNC13D TGFBR3 SLC30A7 CNN3 RGS9 DPH5 SSX2IP GCLM SNX7 LINC01555 LOC729930 MIR760 DIPK1A RWDD3 UOX LOC729970 MIR2682 DNTTIP2 PLPPR5 FLJ31662 SAMD13 TLCD4
DBT ARHGAP27P1 RPL5 CDK3 SNORA66 SPATA1 COL11A1 KCNJ16 CYB561 RPF1 EXTL2 ALG14 TLCD4-RWDD3 ACOX1 MRPL38 CDC14A DNASE2B LOC729987 GPR88 UNK ABCA4 MIR137 EVPL GNG5 PRKCA
SNORD21 HFM1 VCAM1 PLEKHM1P1 HELZ BARHL2 MIG7 ZNF644 SEC22B DR1 KCNJ2 BCAR3 TMED5 CEP112 CCDC18 ARHGAP29 LOC653513 MTF2 PDE4DIP LOC100129046 FNBP1L LOC100131564 PTBP2 PLPPR4 NOTCH2NLA
LSM14A SCARNA16 MARCHF10 GPI DPYD-AS1 GARRE1 PDCD2L SCGB1B2P WTIP SCGB2B2 ZNF302 KCTD15 RNU6-31P SCGB2B3P LOC400685 ZNF30 PPIAL4A ZNF181 NBPF14 LINC00904 ZNF599 CHST8 UBA2 PPIAL4D TANC2
HJV PEPD CEBPA-DT CEBPA CEBPG NBPF9 MIR5087 TXNIP ITGA10 PDZK1 POLR3C PIAS3 NUDT17 RBM8A RNF115 GJA5 LIX1L GNRHR2 ANKRD35 PEX11B GPHRB GJA8 CD160 ANKRD34A POLR3GL
NBPF8 GPHRA ACP6 NBPF10 NXPH1 HYDIN2 NBPF12 BCL9 LOC728989 FMO5 CHD1L PRKAB2 NBPF13P LINC00624 RSPO2 PER3P1 SYBU EIF3E PKHD1L1 EBAG9 ANGPT1 ABRA OXR1 MIR30B MIR30D
KHDRBS3 MIR3610 ST3GAL1 ZFAT-AS1 RAD21-AS1 LOC286094 UTP23 RAD21 ZFAT EIF3H AARD LINC00536 HHLA1 MED30 SLC30A8 TNFRSF11B EFR3A COLEC10 MAL2 OC90 SAMD12-AS1 DSCC1 TAF2 CCN3 ENPP2
MIR5194 ASAP1-IT1 EXT1 CYRIB ASAP1 ADCY8 SAMD12 DERL1 ZHX2 SACK1A-AS1 SACK1A GSDMC C8orf76 DEPTOR MIR4663 KLHL38 RNF139 SNTB1 MTBP NTAQ1 ZHX1 HAS2-AS1 TYW2 HAS2 FBXO32
ATAD2 ANXA13 NDUFB9 MTSS1 TMEM65 TATDN1 FAM91A1 MRPL13 FER1L6-AS1 COL14A1 ZNF572 SNORA31 WASHC5 SQLE FER1L6 NSMCE2 TRIB1 CCDC26 LINC00861 SNORA25 LRATD2 LMBRD1 COL9A1 COL19A1 ADGRB3
LINC00511 FPGT LRRIQ3 FPGT-TNNI3K TYW3 TNNI3K CRYZ LINC00673 AKAP11 SNORD45A ST6GALNAC3 RABGGTB SLC44A5 ACADM LHX8 ASB17 SNORD45C MSH4 SNORD45B LINC00674 NEXN AMZ2 MGC27382 SLC16A6 WIPI1
LOC440461 CSH1 FAM20A GH2 ARSG PTGFR ERN1 GIPC2 PRKAR1A MIGA1 DNAJB4 MIR635 FUBP1 AMY1A AMY2A LRRC37A3 USP33 ST6GALNAC5 AK5 PIGK ZZZ3 SLC25A51P1 AXIN2 MIR137HG PRKACB
MIR548W DPYD FCGR1CP PCAT1 NBPF15 EYS PPIAL4E PPIAL4F LOC388692 LOC645166 MIR1206 MIR1208 MIR1205 MIR1207 LINC02912 CCAT1 NDRG1 POU5F1B MIR2053 SLA CCN4 HPYR1 DNAAF11 CSMD3 PHF20L1
TMEM71 TRPS1 TG KCNQ3 SNORD112 MIR1204 PVT1

Low copy number (19):
- DLGAP2 (DLG associated protein 2)
- ERICH1 (glutamate rich 1)
- LOC442497 (uncharacterized LOC442497)
- PRKAR1B (protein kinase cAMP-dependent type I regulatory subunit beta)
- PDGFA (platelet derived growth factor subunit A)
- FLJ44511
- FAM20C (FAM20C golgi associated secretory pathway kinase)
- HTR2A (5-hydroxytryptamine receptor 2A)
- CDADC1 (cytidine and dCMP deaminase domain containing 1)
- SHBG (sex hormone binding globulin)
- CAB39L (calcium binding protein 39 like)
- CYSLTR2 (cysteinyl leukotriene receptor 2)
- ATP1B2 (ATPase Na+/K+ transporting subunit beta 2)
- TDRP (testis development related protein)
- FBXO25 (F-box protein 25)
- TP53 (tumor protein p53)
- ZNF596 (zinc finger protein 596)
- RPL23AP53 (ribosomal protein L23a pseudogene 53)
- RB1 (RB transcriptional corepressor 1)
